cellular response to hypoxia
Candida albicans SC5314, Gene Ontology annotations

Any process that results in a change in state or activity of a cell (in terms of movement, secretion, enzyme production, gene expression, etc.) as a result of a stimulus indicating lowered oxygen tension. Hypoxia, defined as a decline in O2 levels below normoxic levels of 20.8 - 20.95%, results in metabolic adaptation at both the cellular and organismal level.

Identifier: GO:0071456
Synonyms: cellular response to hypoxic stress; cellular response to lowered oxygen tension
Parent terms: is a response to hypoxia; is a cellular response to stress; is a cellular response to decreased oxygen levels
Aspect: biological process
Evidence codes: IMP mutant phenotype

Genes annotated directly (1):
- TYE7 (regulatory transcription factor TYE7): acts upstream of or within, IMP PMID:21414038
